UDP-D-xylose:beta-D-glucoside alpha-1,3-D-xylosyltransferase activity
Xenopus laevis, Gene Ontology annotations

Catalyzes the reaction: UDP-alpha-D-xylose + [protein with EGF-like domain]-3-O-(beta-D-glucosyl)-L-serine = UDP + [protein with EGF-like domain]-3-O-(alpha-D-xylosyl-(1->3)-beta-D-glucosyl)-L-serine.

Identifier: GO:0140563
Parent terms: is a UDP-xylosyltransferase activity
Aspect: molecular function
Evidence codes: IEA electronic annotation

Genes annotated directly (3):
- gxylt1.L (glucoside xylosyltransferase 1 L homeolog): enables, IEA
- gxylt2.L (glucoside xylosyltransferase 2 L homeolog): enables, IEA
- gxylt2.S (glucoside xylosyltransferase 2 S homeolog): enables, IEA
